Set: PMC7339813-Supplementary Data2.docx-37-PRRX1 PRRX1
Species: Homo sapiens
Database: Enrichr library Rummagene transcription factors
Study: PMC7339813
Set type: gene sets mined from supplementary tables of open-access papers
Resource: https://rummagene.com/

Genes (41):
- ANKRD35 (ankyrin repeat domain 35)
- ARHGEF4 (Rho guanine nucleotide exchange factor 4)
- BRINP3 (BMP/retinoic acid inducible neural specific 3)
- CCN5 (cellular communication network factor 5)
- CDA (cytidine deaminase)
- COXFA4L2 (cytochrome c oxidase hypoxia associated subunit FA4L2)
- CPT1B (carnitine palmitoyltransferase 1B)
- DAB1 (DAB adaptor protein 1)
- ESPL1 (extra spindle pole bodies like 1, separase)
- GCK (glucokinase)
- GLI1 (GLI family zinc finger 1)
- GPC4 (glypican 4)
- HNMT (histamine N-methyltransferase)
- HSD17B14 (hydroxysteroid 17-beta dehydrogenase 14)
- IL31RA (interleukin 31 receptor A)
- IQGAP2 (IQ motif containing GTPase activating protein 2)
- ITPKB (inositol-trisphosphate 3-kinase B)
- KCND2 (potassium voltage-gated channel subfamily D member 2)
- MED12L (mediator complex subunit 12L)
- MEDAG (mesenteric estrogen dependent adipogenesis)
- NOTUM (notum, palmitoleoyl-protein carboxylesterase)
- PDCD1LG2 (programmed cell death 1 ligand 2)
- PEAR1 (platelet endothelial aggregation receptor 1)
- PKMYT1 (protein kinase, membrane associated tyrosine/threonine 1)
- PLEK2 (pleckstrin 2)
- PPP1R14A (protein phosphatase 1 regulatory inhibitor subunit 14A)
- RAB3IL1 (RAB3A interacting protein like 1)
- RAB40A (RAB40A, member RAS oncogene family)
- RAB40AL (RAB40A like)
- RAB40B (RAB40B, member RAS oncogene family)
- RGS14 (regulator of G protein signaling 14)
- S100A3 (S100 calcium binding protein A3)
- SAMD10 (sterile alpha motif domain containing 10)
- SEC16B (SEC16 homolog B, endoplasmic reticulum export factor)
- SNCG (synuclein gamma)
- SULF2 (sulfatase 2)
- TMEM121 (transmembrane protein 121)
- TMEM176A (transmembrane protein 176A)
- TMEM92 (transmembrane protein 92)
- VWF (von Willebrand factor)
- ZNF469 (zinc finger protein 469)
